Organism: Homo sapiens
Source: DGIdb

Targets (4):
- KDM4A (lysine demethylase 4A): DTC
- MPHOSPH8 (M-phase phosphoprotein 8): DTC
- EHMT2 (euchromatic histone lysine methyltransferase 2): DTC
- DRD3 (dopamine receptor D3): DTC

Compound: 6,7-ADTN HYDROBROMIDE
